Organism: Homo sapiens
Source: miEAA, miRPathDB GO Biological process mature

microRNAs (3):
hsa-miR-1-3p hsa-miR-6828-5p hsa-miR-651-3p

microRNA set: endosome membrane tubulation
